Pathway: Naloxone Action Pathway
Species: Homo sapiens
Database: SMPDB, Enrichment Map gene sets
Identifier: SMP0000688

Genes (30):
ADRA1A, ATP1A1, ATP1A2, ATP1A3, ATP1A4, ATP1B1, ATP1B2, ATP1B3, ATP1B4, CACNA1A, CACNA2D2, CACNB1, CHRNA4, CHRNB2, DRD1, FXYD2, GRIN1, GRIN2A, GRIN3A, HTR1A, KCND2, KCNIP2, OPRM1, PCSK2, POMC,
SCN10A, SCN1B, SLC6A2, SLC6A3, SLC6A4
